Organism: Macaca mulatta
Source: Gene Ontology annotations
Aspect: molecular function
Evidence codes: IBA biological aspect of ancestor; IEA electronic annotation

Genes annotated directly (2):
- C1QBP (complement C1q binding protein): enables, IBA; IEA
- YTHDF2 (YTH N6-methyladenosine RNA binding protein F2): enables, IEA

GO term: C5-methylcytidine-containing RNA reader activity
A protein adaptor that recognizes and binds an RNA molecule modified by C5-methylcytidine.
Identifier: GO:0062153
Parent terms: is a protein-RNA adaptor activity
